microRNA set: ASPA
Species: Homo sapiens
Database: miEAA, miRTarBase mature

microRNAs (41):
- hsa-let-7b-5p
- hsa-miR-100-3p
- hsa-miR-1273h-5p
- hsa-miR-149-3p
- hsa-miR-1827
- hsa-miR-203a-3p
- hsa-miR-25-5p
- hsa-miR-30b-3p
- hsa-miR-3192-5p
- hsa-miR-3622b-5p
- hsa-miR-3689a-3p
- hsa-miR-3689b-3p
- hsa-miR-3689c
- hsa-miR-4327
- hsa-miR-4537
- hsa-miR-455-3p
- hsa-miR-4649-3p
- hsa-miR-4713-5p
- hsa-miR-4722-5p
- hsa-miR-4728-5p
- hsa-miR-4768-3p
- hsa-miR-490-3p
- hsa-miR-5197-5p
- hsa-miR-551b-5p
- hsa-miR-629-3p
- hsa-miR-6499-3p
- hsa-miR-6516-5p
- hsa-miR-6779-5p
- hsa-miR-6780a-5p
- hsa-miR-6785-5p
- hsa-miR-6795-3p
- hsa-miR-6799-5p
- hsa-miR-6808-5p
- hsa-miR-6826-3p
- hsa-miR-6867-3p
- hsa-miR-6883-5p
- hsa-miR-6887-3p
- hsa-miR-6893-5p
- hsa-miR-7106-5p
- hsa-miR-7851-3p
- hsa-miR-940
